Dengue virus 2 Thailand/PUO-218/1980: curated Gene Ontology annotations
Source: UniProt-GOA
Evidence codes: ISS sequence or structural similarity

extracellular region (cellular component, GO:0005576)
- P18356 (Genome polyprotein): located in, ISS

host cell endoplasmic reticulum membrane (cellular component, GO:0044167)
- P18356: located in, ISS

virion membrane (cellular component, GO:0055036)
- P18356: located in, ISS
